Kinase: TTK (TTK protein kinase)
Organism: Homo sapiens
Source: KEA3, The Kinase Library library
Content: substrates predicted from peptide-array kinase motifs

Predicted substrates (796):
GSR, INPPL1, CRYAB, CENPK, LCK, DKC1, MYO5B, STK3, SELPLG, VRK2, DEPDC5, SHROOM3, PITPNM1, MYO3A, ARHGAP18, IRAG2, CDK11A, MAP1A, AQR, CD5, KIF2C, GFPT1, PTPN12, CSNK1D, TYRO3,
CKAP2, P2RY1, PRICKLE1, PGRMC1, WDR47, TMPO, SETD2, PHRF1, SLC4A1AP, LPAR2, CDC27, BICD2, MIER3, KLF12, NELFE, SETD1A, PDXDC1, EIF5B, YWHAZ, MACO1, SMN2, TMEM192, ZC3H13, PHF12, SVIL,
SNAP25, RAPH1, PTMA, GPATCH2L, ENO1, MATR3, SHOC2, TAOK1, BRCA2, FPR1, LSP1, KIDINS220, MAP3K5, PKP4, PPHLN1, RAD17, SPTAN1, SPTB, RRP1B, ARVCF, TMC6, FMOD, TLN1, SRSF8, CADM1,
SON, SUPT16H, MARK2, SMARCAD1, HSP90AA1, EIF4B, MCM2, PRKDC, ITK, CCT2, TVP23B, CEP170B, MAP1LC3B, HSP90B1, MTCL1, RPP25, CPSF6, ZNF512B, STARD10, RNF7, COPS5, UFL1, EMD, CDC50A, EIF2AK4,
CEP83, LRCH1, CHRM2, MYO1F, PSEN1, GAPDH, FXYD1, BCLAF1, MAD1L1, TTF1, MAP3K7, API5, EVA1B, SRFBP1, KDM7A, LYN, ARPC4-TTLL3, RANBP10, DAPK3, VCL, AQP1, FTSJ1, PPIAL4D, EPB41L1, MAPK14,
DSG2, CNST, YES1, SFPQ, APEX1, RNF220, RBM15B, KLC2, TAF8, SYNPO2, PKP3, NCOA2, HUWE1, SPEN, EEF1AKMT1, NCF4, SAMD9, KLC4, TMEM201, ARHGDIA, RPS14, RBL2, PPIAL4C, NCS1, SAPCD2,
FAM171A1, NHSL3, YWHAH, CYP3A4, SNAP23, PFN1, DARS1, CENPO, CACYBP, NDN, LARP7, LRCH2, TNPO1, GARS1, CASKIN2, NUMA1, PRKAA1, IFI16, KIZ, NEMF, TMOD1, RPS28, MYH7, MFSD12, GAS2,
CLDN18, HACE1, NCAPH2, PPIA, REPS1, BRD3, ALDOA, VANGL1, DSP, TGM1, WDR62, VIM, MLPH, CETN2, WDR17, TGM2, CIC, ZNF639, CDH1, RAB11FIP2, XPC, UBAP2L, SF3B1, PTPRF, TGM3,
TGS1, COBLL1, KNTC1, SOD2, GABBR1, EDF1, XRCC1, SMAD4, PRCC, MOB3A, ZFPL1, HNRNPU, TP53BP1, SEMA6A, ARHGAP45, AP4E1, ANXA1, OAS3, CCDC88A, LRBA, NSD2, ABCF1, PHAX, CRACD, APLP2,
PXDN, MRE11, CLINT1, PALM2AKAP2, TJP1, MYBPC2, MICALL2, POLR2M, RASGEF1A, L1CAM, MINK1, FLNB, AMOTL2, GIPC3, ABI1, TACC1, RELT, MTCL2, ING5, ATP2B1, TFRC, SMAD2, MAP3K20, ARHGAP21, UBB,
YBX1, AFF4, SERPINB5, RACGAP1, STAG2, PLD1, TRIM28, SRPK3, XPO1, PPFIBP1, TRMT1L, ABCF2, GPATCH4, DCBLD2, HPS5, CHD6, CDC37, BMS1, TANC1, CDK11B, STK38, DYNC1LI1, SEMA6D, AP1M2, ULK1,
ADIPOR1, XRN1, RIF1, USP8, ATRX, TCOF1, FBXO42, SSB, HSPA14, SPIRE1, PTPRZ1, AMPD1, BPTF, ANXA6, CASP8AP2, PTEN, CSNK1G2, TAF2, LSG1, MAP4K1, NKTR, PLCH1, CHD3, IRS2, PPP1R12A,
PRR5, RLIM, DPF2, BAZ1B, CHCHD3, DTNB, TVP23C, MYO1C, DSTYK, MAPK1, SPDL1, TWIST1, EZR, RASGRP1, ILK, PPIAL4F, TAF7, TARDBP, RBM15, CDC23, CALCOCO2, RALGAPB, WDCP, LUC7L3, BAIAP2L1,
ZBTB21, RASGRP3, GNG3, NCAPD2, MAPK11, RAB11FIP1, SCAF1, ZNF106, TRIM24, MOSPD2, CORO1A, AFDN, MYOM2, MIER1, TBC1D2B, PDCD11, BASP1, CDH3, FANCD2, ACSS2, HYAL2, MYH3, JCAD, C3AR1, KIRREL1,
PHF3, SLC7A2, TNFRSF1A, ACTN1, ETS1, PIP5K1C, APP, ZMYM3, TTK, KRI1, SEC62, OBSCN, ARRB1, CDC45, SLC23A2, U2SURP, ABLIM2, CCT6A, SRL, NPHS1, PSEN2, TMEM94, SLC35A5, SEPTIN2, FLNA,
TOR1AIP2, MACROH2A2, FAM174C, DIDO1, MAGI3, PACSIN2, ARPP21, NUMB, TERF2, KMT2E, PFKFB3, CTPS1, NIFK, SRPK2, NEK1, ARPC1B, ATF2, SGO1, CEP170, BCL10, HDAC7, GNG2, MDC1, CKAP5, CENPT,
ZBTB48, OTUD5, ARHGEF2, HSPB1, TPX2, ATG5, NOP58, THRAP3, RAN, CRTC3, RCSD1, CBX3, TNIK, SERBP1, MYH2, SLC7A5, ANKRD11, ERBB2, MAPK12, KIF14, DDX10, MAP4K2, NECTIN4, PRMT5, NOP2,
GTF2B, SLK, STK11, SLC1A5, LEO1, SUDS3, TMEM209, YWHAQ, VTN, UBE2I, SRPK1, INCENP, NUCKS1, PODXL2, JAKMIP1, BARD1, HCK, SPART, CDR2L, PYGM, NRBP1, PIK3R1, MAP2, GTF3C2, HNRNPUL2,
GOLGA2, TMEM169, MYH9, PWP2, GARRE1, CD44, GMPS, RAD51, TRIOBP, RMI1, MYH4, WASHC4, ARID1A, PGRMC2, SLC2A1, ZBTB14, MYBPC1, MED12L, ZDBF2, BAIAP2, PI4KB, CABLES1, ADD1, KHDRBS1, PTPRU,
PLEKHA5, RAI14, FKBP15, PCM1, SMN1, ATF4, AGFG1, AP1M1, NR1I2, SRC, LRRFIP2, AR, ARMC1, SLC6A15, NEK9, SPAG9, DDX47, VAPB, SLTM, EPS15L1, GOLGA5, XIRP2, SFN, CAMK2D, BUB1B,
PKN2, ATP2A1, EIF4G3, TENT2, RASAL3, MYH10, SMARCA1, IRF3, LDHB, KPNA2, PACSIN3, FRMD4B, EPHB3, AKAP12, PAK2, PKN3, CCR7, RPS2, PIK3R6, DCK, TRMT2A, NCOR2, ADRA1A, GTSE1, HNRNPD,
MCM3, IWS1, GCSAML, LIMCH1, ILF3, CCDC6, MYH6, TPR, QSER1, ESF1, SUPT5H, YWHAE, TUBB2B, IRAK4, ATP7A, RAF1, ZRANB2, ZNF518A, RUBCN, SF3B2, P2RY2, GPBP1, PIK3R2, POLL, CCNY,
GCOM1, SAP18, CEP43, CHGB, CIRBP, KCNJ12, ADCY9, TOP2A, ACIN1, PRKCA, USP47, CMKLR1, PRDM10, RPS3, SRGAP2, SIRT1, RPL15, NSUN2, RPRD2, NSMCE4A, PI4KA, ACSL3, KPNA3, ODF2, SNAPC4,
GPATCH2, SETD1B, CLMN, NUDT5, NONO, TRMT112, STK4, DPYSL2, ADGRE5, HS6ST2, ORC2, SLC26A6, NEDD1, EAF1, RBM14, SSTR2, HTATSF1, KRT18, PNP, APOBEC3G, TTN, TRAF6, TKT, NUP85, SEC16A,
CENPC, ERBIN, USP15, CPD, PYM1, TCF20, EPRS1, MYO9B, EFTUD2, NCF1, ATRIP, CBL, NOSIP, LRRK2, TTYH3, POLR2E, GNB2, HSD17B13, PTK2, SPIN1, ADRA1D, SLC12A2, MPHOSPH8, CENPQ, LPAR1,
ZDHHC8, CDCA8, FAM120A, LMO7, ARMCX3, SQSTM1, DOCK4, IL16, AFAP1L1, TAF1L, STAMBPL1, EPHB4, TP53, NDE1, TTC7A, EIF2S2, TOP2B, PKM, ETS2, CTNND1, SRRM2, LARP1, TAF1, MAPK3, SRSF1,
RCOR1, TFIP11, EPHB2, SRSF2, MYH1, PROB1, LUC7L2, TNKS, TRPM7, HOXC11, GIPC1, LTB4R2, PI4K2A, CHD4, CAMSAP1, FRYL, TJP2, MTMR3, MIGA2, FBXW2, FANCB, RPS27A, TMEM117, MAP4, CHD1L,
RHBDD1, OBI1, CDC25C, RERE, PHLDB1, FUS, MECP2, CLSPN, BTK, SLC39A10, ATP13A1, PRP4K, ANXA2, UBXN7, SEMA4D, OSBPL8, CREBZF, ADCY2, GNB4, ANLN, DLG1, HABP4, CCT3, DAPP1, ASAP1,
HSP90AB1, ZEB1, SHC1, TCF25, EEF1B2, SAFB, SNUPN, LMBRD2, LMNA, MARVELD2, UBC, CREM, EIF4G1, PWP1, KATNA1, FLNC, IMMT, SUGP2, METAP2, YWHAG, MCF2L, PPIAL4E, ARHGEF26, HNRNPL, CDC34,
CARD9, MAPK13, RANBP3, NASP, CWC15, GDPD3, ARPC4, RANBP2, MYO18A, APOB, DDX5, CD7, NUDCD1, CLCN1, SV2A, PITPNA, USP34, ARHGAP15, DOT1L, ECT2, EFNB2, SMARCA4, RFC1, YWHAB, REEP3,
TNNI3, DAP3, SMG6, PPIG, CEP97, FAM169A, DOCK10, CNTROB, UBA52, ANXA5, WAC, PTGER4, SSTR5, HDGFL2, BLM, TEC, PDCD6, LIMA1, INVS, PPM1L, KCNMB4, AHNAK, RFFL, RRAS2, PRMT8,
CWF19L2, MAP1B, CCNB1, PRRC2B, MIER2, FYN, MASTL, EIF2AK3, NOXO1, RCAN1, LOC102724159, PA2G4, MKI67, KNL1, ORC6, SERPINE1, NR3C1, AHCTF1, NES, BRCA1, RACK1
